FIGN
Homo sapiens, miEAA, miRTarBase mature

microRNAs (65):
- hsa-miR-4768-5p
- hsa-miR-6758-5p
- hsa-miR-6809-3p
- hsa-let-7g-5p
- hsa-let-7b-5p
- hsa-miR-1253
- hsa-miR-6833-3p
- hsa-let-7f-5p
- hsa-miR-499b-3p
- hsa-let-7d-5p
- hsa-miR-5585-3p
- hsa-miR-6512-5p
- hsa-miR-33a-3p
- hsa-miR-129-5p
- hsa-miR-21-5p
- hsa-miR-7852-3p
- hsa-miR-98-5p
- hsa-miR-3617-5p
- hsa-miR-4753-3p
- hsa-miR-6831-5p
- hsa-miR-5590-3p
- hsa-miR-3149
- hsa-miR-4766-3p
- hsa-let-7e-5p
- hsa-miR-142-5p
- hsa-miR-3916
- hsa-miR-3927-3p
- hsa-miR-5680
- hsa-miR-4500
- hsa-miR-1252-5p
- hsa-miR-499a-3p
- hsa-miR-3908
- hsa-let-7i-5p
- hsa-miR-338-5p
- hsa-miR-3942-5p
- hsa-miR-34a-5p
- hsa-miR-6856-5p
- hsa-miR-487b-5p
- hsa-miR-522-3p
- hsa-miR-624-5p
- hsa-miR-6859-5p
- hsa-miR-342-3p
- hsa-miR-340-5p
- hsa-miR-202-3p
- hsa-miR-6077
- hsa-miR-154-3p
- hsa-miR-4524a-3p
- hsa-miR-4458
- hsa-miR-224-3p
- hsa-miR-3668
- hsa-miR-7106-3p
- hsa-miR-487a-5p
- hsa-miR-3529-3p
- hsa-let-7a-5p
- hsa-let-7c-5p
- hsa-miR-625-3p
- hsa-miR-4650-3p
- hsa-miR-641
- hsa-miR-3125
- hsa-miR-3133
- hsa-miR-4703-5p
- hsa-let-7c-3p
- hsa-miR-5197-3p
- hsa-miR-186-5p
- hsa-miR-487a-3p
